Organism: Homo sapiens
Source: Human Phenotype Ontology gene annotations

Genes with this phenotype in their diseases (1):
- SERPINA6 (serpin family A member 6): corticosteroid-binding globulin deficiency (OMIM:611489, 1/1)

Phenotype: Decreased circulating corticosteroid-binding globulin concentration
The concentration of corticosteroid-binding globulin in the blood circulation is below the lower limit of normal.
Identifier: HP:6000243
Synonyms: Decreased corticosteroid-binding globulin concentration; Decreased corticosteroid-binding globulin level; Decreased corticosteroid-binding globulin level in blood; Reduced circulating cortisol-binding globulin concentration; Reduced corticosteroid-binding globulin concentration; Reduced corticosteroid-binding globulin level
Parent terms: is a Abnormal circulating protein concentration
